# GOBP_LIPOSACCHARIDE_METABOLIC_PROCESS

Organism: Mus musculus
Source: MSigDB 2026.2.Mm, GO biological process

liposaccharide metabolic process

Members (116):
- Pigm (phosphatidylinositol glycan anchor biosynthesis, class M)
- St3gal6 (ST3 beta-galactoside alpha-2,3-sialyltransferase 6)
- Cln6 (ceroid-lipofuscinosis, neuronal 6)
- Mppe1 (metallophosphoesterase 1)
- Pigk (phosphatidylinositol glycan anchor biosynthesis, class K)
- Sptlc1 (serine palmitoyltransferase, long chain base subunit 1)
- B3galt1 (UDP-Gal:betaGlcNAc beta 1,3-galactosyltransferase, polypeptide 1)
- Dolk (dolichol kinase)
- B4galt3 (UDP-Gal:betaGlcNAc beta 1,4-galactosyltransferase, polypeptide 3)
- Pigo (phosphatidylinositol glycan anchor biosynthesis, class O)
- Sptssa (serine palmitoyltransferase, small subunit A)
- Neu4 (sialidase 4)
- Map7 (microtubule-associated protein 7)
- B4galt5 (UDP-Gal:betaGlcNAc beta 1,4-galactosyltransferase, polypeptide 5)
- St3gal1 (ST3 beta-galactoside alpha-2,3-sialyltransferase 1)
- Fa2h (fatty acid 2-hydroxylase)
- Pign (phosphatidylinositol glycan anchor biosynthesis, class N)
- Kdsr (3-ketodihydrosphingosine reductase)
- Gba1 (glucosylceramidase beta 1)
- Fut4 (fucosyltransferase 4)
- Gba2 (glucosidase beta 2)
- St8sia2 (ST8 alpha-N-acetyl-neuraminide alpha-2,8-sialyltransferase 2)
- Crem (cAMP responsive element modulator)
- Degs1 (delta 4-desaturase, sphingolipid 1)
- Arv1 (ARV1 homolog, fatty acid homeostasis modulator)
- St3gal3 (ST3 beta-galactoside alpha-2,3-sialyltransferase 3)
- St8sia5 (ST8 alpha-N-acetyl-neuraminide alpha-2,8-sialyltransferase 5)
- St6galnac5 (ST6 (alpha-N-acetyl-neuraminyl-2,3-beta-galactosyl-1,3)-N-acetylgalactosaminide alpha-2,6-sialyltransferase 5)
- Naga (N-acetyl galactosaminidase, alpha)
- Gdpd2 (glycerophosphodiester phosphodiesterase domain containing 2)
- Fut1 (fucosyltransferase 1)
- Ugcg (UDP-glucose ceramide glucosyltransferase)
- Gm2a (GM2 ganglioside activator protein)
- Neu2 (neuraminidase 2)
- St6galnac1 (ST6 (alpha-N-acetyl-neuraminyl-2,3-beta-galactosyl-1,3)-N-acetylgalactosaminide alpha-2,6-sialyltransferase 1)
- Pigh (phosphatidylinositol glycan anchor biosynthesis, class H)
- Abca2 (ATP-binding cassette, sub-family A member 2)
- Naglu (alpha-N-acetylglucosaminidase (Sanfilippo disease IIIB))
- St6galnac3 (ST6 (alpha-N-acetyl-neuraminyl-2,3-beta-galactosyl-1,3)-N-acetylgalactosaminide alpha-2,6-sialyltransferase 3)
- Dpm3 (dolichyl-phosphate mannosyltransferase polypeptide 3)
- B3galt2 (UDP-Gal:betaGlcNAc beta 1,3-galactosyltransferase, polypeptide 2)
- Slc35c1 (solute carrier family 35, member C1)
- Sccpdh (saccharopine dehydrogenase (putative))
- Pigp (phosphatidylinositol glycan anchor biosynthesis, class P)
- Kit (Kit proto-oncogene receptor tyrosine kinase)
- Pigz (phosphatidylinositol glycan anchor biosynthesis, class Z)
- Cwh43 (cell wall biogenesis 43 C-terminal homolog)
- Gal3st2c (galactose-3-O-sulfotransferase 2C)
- Aoah (acyloxyacyl hydrolase)
- Hexb (hexosaminidase B)
- A4galt (alpha 1,4-galactosyltransferase)
- St8sia6 (ST8 alpha-N-acetyl-neuraminide alpha-2,8-sialyltransferase 6)
- Pigc (phosphatidylinositol glycan anchor biosynthesis, class C)
- Degs1l (delta 4-desaturase, sphingolipid 1 like)
- Glb1 (galactosidase, beta 1)
- St6galnac6 (ST6 (alpha-N-acetyl-neuraminyl-2,3-beta-galactosyl-1,3)-N-acetylgalactosaminide alpha-2,6-sialyltransferase 6)
- Mfsd8 (major facilitator superfamily domain containing 8)
- Pyurf (Pigy upstream reading frame)
- Dpm2 (dolichyl-phosphate mannosyltransferase subunit 2, regulatory)
- B3galt4 (UDP-Gal:betaGlcNAc beta 1,3-galactosyltransferase, polypeptide 4)
- B4galt4 (UDP-Gal:betaGlcNAc beta 1,4-galactosyltransferase, polypeptide 4)
- Pigb (phosphatidylinositol glycan anchor biosynthesis, class B)
- Pgap1 (post-GPI attachment to proteins 1)
- Pigt (phosphatidylinositol glycan anchor biosynthesis, class T)
- Slc30a5 (solute carrier family 30 (zinc transporter), member 5)
- Pgap3 (post-GPI attachment to proteins 3)
- Sptlc2 (serine palmitoyltransferase, long chain base subunit 2)
- Piga (phosphatidylinositol glycan anchor biosynthesis, class A)
- Ugt8a (UDP galactosyltransferase 8A)
- St8sia4 (ST8 alpha-N-acetyl-neuraminide alpha-2,8-sialyltransferase 4)
- Gpaa1 (GPI anchor attachment protein 1)
- St8sia3 (ST8 alpha-N-acetyl-neuraminide alpha-2,8-sialyltransferase 3)
- Lct (lactase)
- Cers2 (ceramide synthase 2)
- Gbgt1 (globoside alpha-1,3-N-acetylgalactosaminyltransferase 1)
- Gal3st3 (galactose-3-O-sulfotransferase 3)
- Itgb8 (integrin beta 8)
- St6galnac4 (ST6 (alpha-N-acetyl-neuraminyl-2,3-beta-galactosyl-1,3)-N-acetylgalactosaminide alpha-2,6-sialyltransferase 4)
- Arsa (arylsulfatase A)
- Prkcd (protein kinase C, delta)
- Neu1 (neuraminidase 1)
- Pigv (phosphatidylinositol glycan anchor biosynthesis, class V)
- Pigyl (phosphatidylinositol glycan anchor biosynthesis, class Y-like)
- Gm6993 (predicted gene 6993)
- Plekha8 (pleckstrin homology domain containing A8)
- Dpm1 (dolichyl-phosphate mannosyltransferase subunit 1, catalytic)
- Pigl (phosphatidylinositol glycan anchor biosynthesis, class L)
- B4galt6 (UDP-Gal:betaGlcNAc beta 1,4-galactosyltransferase, polypeptide 6)
- Neu3 (neuraminidase 3)
- Fut9 (fucosyltransferase 9)
- Sgms1 (sphingomyelin synthase 1)
- Gltp (glycolipid transfer protein)
- Pigu (phosphatidylinositol glycan anchor biosynthesis, class U)
- Pigg (phosphatidylinositol glycan anchor biosynthesis, class G)
- Gal3st1 (galactose-3-O-sulfotransferase 1)
- Psap (prosaposin)
- B4galnt1 (beta-1,4-N-acetyl-galactosaminyl transferase 1)
- Pnliprp2 (pancreatic lipase-related protein 2)
- Ahdc1 (AT hook, DNA binding motif, containing 1)
- Pigq (phosphatidylinositol glycan anchor biosynthesis, class Q)
- Tm9sf2 (transmembrane 9 superfamily member 2)
- Bax (BCL2-associated X protein)
- St3gal2 (ST3 beta-galactoside alpha-2,3-sialyltransferase 2)
- Galc (galactosylceramidase)
- Pigw (phosphatidylinositol glycan anchor biosynthesis, class W)
- Gal3st4 (galactose-3-O-sulfotransferase 4)
- Pgap2 (post-GPI attachment to proteins 2)
- Pgap4 (post-GPI attachment to proteins GalNAc transferase 4)
- St3gal4 (ST3 beta-galactoside alpha-2,3-sialyltransferase 4)
- Pigs (phosphatidylinositol glycan anchor biosynthesis, class S)
- Pigf (phosphatidylinositol glycan anchor biosynthesis, class F)
- Hexa (hexosaminidase A)
- A3galt2 (alpha 1,3-galactosyltransferase 2)
- Pigx (phosphatidylinositol glycan anchor biosynthesis, class X)
- Gal3st2 (galactose-3-O-sulfotransferase 2)
- Gla (galactosidase, alpha)

Exact source: GO:1903509
